# Phosphates

Organism: Homo sapiens
Source: Harmonizome dataset CTD Gene-Chemical Interactions
Set type: chemical
Association: gene-chemical associations by manual literature curation
Measurement: association by literature curation

Salts and esters of phosphoric and oligophosphoric acids and their chalcogen analogues. In inorganic chemistry, the term is also used to describe anionic coordination entities with phosphorus as central atom. (Chemical Entities of Biological Interest Ontology, CHEBI_26020)

Genes (34):
STS SLC34A2 ALB RAF1 SLC17A7 MEPE CXCR1 SLC20A1 MAPK1 SLC23A2 KL PTH EIF4EBP1 LEP COL1A2 SLC20A2 MAP2K1 CYCS CXCL8 MAP2K2 SLC34A3 MKNK1 AKT1 MAPK3 SLC34A1
PHEX CYP27B1 FGF23 ALPL GAS6 VDR ABCC6 SPP1 NR1I2

Link: http://ctdbase.org/detail.go?type=chem&acc=D010710
